Organism: Rattus norvegicus
Source: Gene Ontology annotations
Aspect: biological process
Evidence codes: IBA biological aspect of ancestor; IDA direct assay; IEA electronic annotation; IEP expression pattern; ISO sequence orthology; ISS sequence or structural similarity

Genes annotated directly (5):
- Col1a1 (collagen type I alpha 1 chain): acts upstream of or within, IDA PMID:10970885
- Col4a2 (collagen type IV alpha 2 chain): acts upstream of or within, ISO | involved in, IBA
- Ddr1: acts upstream of or within, ISO | involved in, IEP PMID:28199848; ISS; IEA; ISO
- Ddr2: involved in, IEA; ISO
- Gp6 (glycoprotein 6): acts upstream of or within, ISO | involved in, IBA

Genes annotated directly: acts upstream of or within, ISO (7):
- Col4a1 (collagen type IV alpha 1 chain)
- Col4a3 (collagen type IV alpha 3 chain)
- Col4a5 (collagen type IV alpha 5 chain)
- Col4a6 (collagen type IV alpha 6 chain)
- Syk (spleen associated tyrosine kinase)
- Tspan9 (tetraspanin 9)
- Ubash3b (ubiquitin associated and SH3 domain containing, B)

GO term: collagen-activated tyrosine kinase receptor signaling pathway
The series of molecular signals initiated by collagen binding to its receptor on the surface of a target cell where the receptor possesses tyrosine kinase activity, and ending with the regulation of a downstream cellular process, e.g. transcription.
Identifier: GO:0038063
Synonyms: collagen-activated RTK signaling pathway; collagen-activated tyrosine kinase receptor signalling pathway
Parent terms: is a cell surface receptor protein tyrosine kinase signaling pathway; is a collagen-activated signaling pathway
